Organism: Saccharomyces cerevisiae S288C
Source: Gene Ontology annotations
Aspect: biological process
Evidence codes: IMP mutant phenotype

Genes annotated directly (2):
- HRP1 (Hrp1p): involved in, IMP PMID:24603480
- RNA14 (cleavage polyadenylation factor subunit RNA14): involved in, IMP PMID:24603480

GO term: response to DNA damage checkpoint signaling
A process that occurs in response to signals generated as a result of DNA damage checkpoint signaling.
Identifier: GO:0072423
Synonyms: DNA damage checkpoint effector process; response to signal involved in DNA damage checkpoint
Parent terms: is a response to DNA integrity checkpoint signaling
